(S)-FELODIPINE
Homo sapiens, DGIdb

Targets (4):
- CYP2C9 (cytochrome P450 family 2 subfamily C member 9): DTC
- CYP2C19 (cytochrome P450 family 2 subfamily C member 19): DTC
- CYP3A4 (cytochrome P450 family 3 subfamily A member 4): DTC
- HSD17B10 (hydroxysteroid 17-beta dehydrogenase 10): DTC
